Organism: Homo sapiens
Source: GenCC gene-disease validity submissions

Genes (1):
- NT5C2 (5'-nucleotidase, cytosolic II): strong (autosomal recessive, Labcorp Genetics (formerly Invitae)) PMID:24482476; moderate (autosomal recessive, Laboratory for Molecular Medicine); supportive (autosomal recessive, Orphanet) PMID:24482476; strong (autosomal recessive, PanelApp Australia) PMID:24482476 PMID:28327087

Disease: hereditary spastic paraplegia 45
Identifier: MONDO:0013165
